PAX8 (paired box 8)
Homo sapiens, TransmiR v3, literature

Activated microRNAs (1):
- hsa-mir-146b: feedback loop; PMID 26282166
